positive regulation of vascular associated smooth muscle cell proliferation (GO:1904707)
Rattus norvegicus, miEAA, GO Annotations mature

microRNAs (7):
rno-miR-17-5p, rno-miR-208a-3p, rno-miR-27a-3p, rno-miR-27b-3p, rno-miR-222-3p, rno-miR-221-3p, rno-miR-21-5p
